Organism: Homo sapiens
Source: Probes & Drugs

Targets (7):
- ADRA1A (adrenoceptor alpha 1A): biochemical pActivity 7.06
- ADRA1B (adrenoceptor alpha 1B): biochemical pActivity 7.06
- ADRA1D (adrenoceptor alpha 1D): biochemical pActivity 7.06
- DRD2 (dopamine receptor D2): biochemical pActivity 6.16
- DRD4 (dopamine receptor D4): biochemical pActivity 8.8
- KMT2A (lysine methyltransferase 2A): biochemical pActivity 4.5
- MEN1 (menin 1): biochemical pActivity 4.5

Compound: PD120951
